# Interleukin-1 signaling

Organism: Homo sapiens
Source: Harmonizome dataset Reactome Pathways 2024
Set type: pathway
Association: protein-pathway associations from curated pathways
Measurement: association by literature curation

Genes (101):
- ADRM1 (ADRM1 26S proteasome ubiquitin receptor)
- AGER (advanced glycosylation end-product specific receptor)
- ALPK1 (alpha kinase 1)
- APP (amyloid beta precursor protein)
- BTRC (beta-transducin repeat containing E3 ubiquitin protein ligase)
- CASP8 (caspase 8)
- CHUK (component of inhibitor of nuclear factor kappa B kinase complex)
- CUL1 (cullin 1)
- FBXW11 (F-box and WD repeat domain containing 11)
- HMGB1 (high mobility group box 1)
- IKBIP (IKBKB interacting protein)
- IKBKB (inhibitor of nuclear factor kappa B kinase subunit beta)
- IKBKG (inhibitor of nuclear factor kappa B kinase regulatory subunit gamma)
- IL1A (interleukin 1 alpha)
- IL1B (interleukin 1 beta)
- IL1R1 (interleukin 1 receptor type 1)
- IL1R2 (interleukin 1 receptor type 2)
- IL1RAP (interleukin 1 receptor accessory protein)
- IL1RN (interleukin 1 receptor antagonist)
- IRAK1 (interleukin 1 receptor associated kinase 1)
- IRAK2 (interleukin 1 receptor associated kinase 2)
- IRAK3 (interleukin 1 receptor associated kinase 3)
- IRAK4 (interleukin 1 receptor associated kinase 4)
- LRRC14 (leucine rich repeat containing 14)
- MAP2K1 (mitogen-activated protein kinase kinase 1)
- MAP2K4 (mitogen-activated protein kinase kinase 4)
- MAP2K6 (mitogen-activated protein kinase kinase 6)
- MAP3K3 (mitogen-activated protein kinase kinase kinase 3)
- MAP3K7 (mitogen-activated protein kinase kinase kinase 7)
- MAP3K8 (mitogen-activated protein kinase kinase kinase 8)
- MYD88 (MYD88 innate immune signal transduction adaptor)
- N4BP1 (NEDD4 binding protein 1)
- NFKB1 (nuclear factor kappa B subunit 1)
- NFKB2 (nuclear factor kappa B subunit 2)
- NFKBIA (NFKB inhibitor alpha)
- NFKBIB (NFKB inhibitor beta)
- NKIRAS1 (NFKB inhibitor interacting Ras like 1)
- NKIRAS2 (NFKB inhibitor interacting Ras like 2)
- NLRC5 (NLR family CARD domain containing 5)
- NLRX1 (NLR family member X1)
- NOD1 (nucleotide binding oligomerization domain containing 1)
- NOD2 (nucleotide binding oligomerization domain containing 2)
- PELI1 (pellino E3 ubiquitin protein ligase 1)
- PELI2 (pellino E3 ubiquitin protein ligase family member 2)
- PELI3 (pellino E3 ubiquitin protein ligase family member 3)
- PSMA1 (proteasome 20S subunit alpha 1)
- PSMA2 (proteasome 20S subunit alpha 2)
- PSMA3 (proteasome 20S subunit alpha 3)
- PSMA4 (proteasome 20S subunit alpha 4)
- PSMA5 (proteasome 20S subunit alpha 5)
- PSMA6 (proteasome 20S subunit alpha 6)
- PSMA7 (proteasome 20S subunit alpha 7)
- PSMB1 (proteasome 20S subunit beta 1)
- PSMB2 (proteasome 20S subunit beta 2)
- PSMB3 (proteasome 20S subunit beta 3)
- PSMB4 (proteasome 20S subunit beta 4)
- PSMB5 (proteasome 20S subunit beta 5)
- PSMB6 (proteasome 20S subunit beta 6)
- PSMB7 (proteasome 20S subunit beta 7)
- PSMC1 (proteasome 26S subunit, ATPase 1)
- PSMC2 (proteasome 26S subunit, ATPase 2)
- PSMC3 (proteasome 26S subunit, ATPase 3)
- PSMC4 (proteasome 26S subunit, ATPase 4)
- PSMC5 (proteasome 26S subunit, ATPase 5)
- PSMC6 (proteasome 26S subunit, ATPase 6)
- PSMD1 (proteasome 26S subunit, non-ATPase 1)
- PSMD11 (proteasome 26S subunit, non-ATPase 11)
- PSMD12 (proteasome 26S subunit, non-ATPase 12)
- PSMD13 (proteasome 26S subunit, non-ATPase 13)
- PSMD14 (proteasome 26S subunit, non-ATPase 14)
- PSMD2 (proteasome 26S subunit ubiquitin receptor, non-ATPase 2)
- PSMD3 (proteasome 26S subunit, non-ATPase 3)
- PSMD6 (proteasome 26S subunit, non-ATPase 6)
- PSMD7 (proteasome 26S subunit, non-ATPase 7)
- PSMD8 (proteasome 26S subunit, non-ATPase 8)
- RBX1 (ring-box 1)
- RELA (RELA proto-oncogene, NF-kB subunit)
- RIPK2 (receptor interacting serine/threonine kinase 2)
- RPS27A (ribosomal protein S27a)
- S100A12 (S100 calcium binding protein A12)
- S100B (S100 calcium binding protein B)
- SAA1 (serum amyloid A1)
- SEM1 (SEM1 26S proteasome subunit)
- SKP1 (S-phase kinase associated protein 1)
- SQSTM1 (sequestosome 1)
- TAB1 (TGF-beta activated kinase 1 (MAP3K7) binding protein 1)
- TAB2 (TGF-beta activated kinase 1 (MAP3K7) binding protein 2)
- TAB3 (TGF-beta activated kinase 1 (MAP3K7) binding protein 3)
- TIFA (TRAF interacting protein with forkhead associated domain)
- TNIP2 (TNFAIP3 interacting protein 2)
- TOLLIP (toll interacting protein)
- TP53 (tumor protein p53)
- TRAF2 (TNF receptor associated factor 2)
- TRAF6 (TNF receptor associated factor 6)
- UBA52 (ubiquitin A-52 residue ribosomal protein fusion product 1)
- UBB (ubiquitin B)
- UBC (ubiquitin C)
- UBE2N (ubiquitin conjugating enzyme E2 N)
- UBE2V1 (ubiquitin conjugating enzyme E2 V1)
- USP14 (ubiquitin specific peptidase 14)
- USP18 (ubiquitin specific peptidase 18)

Link: https://reactome.org/PathwayBrowser/#/R-HSA-9020702
